# GOBP_POSITIVE_REGULATION_OF_POST_TRANSLATIONAL_PROTEIN_MODIFICATION

Organism: Mus musculus
Source: MSigDB 2026.2.Mm, GO biological process

positive regulation of post-translational protein modification

Members (136):
- Bmi1 (Bmi1 proto-oncogene, polycomb ring finger)
- Traf7 (TNF receptor-associated factor 7)
- Gabarap (gamma-aminobutyric acid receptor associated protein)
- Fgfr3 (fibroblast growth factor receptor 3)
- Gsk3b (glycogen synthase kinase 3 beta)
- Ube2s (ubiquitin-conjugating enzyme E2S)
- Fancm (Fanconi anemia, complementation group M)
- Ube2n (ubiquitin-conjugating enzyme E2N)
- Senp2 (SUMO/sentrin specific peptidase 2)
- Mta1 (metastasis associated 1)
- Aimp2 (aminoacyl tRNA synthetase complex-interacting multifunctional protein 2)
- Rnf180 (ring finger protein 180)
- Ubqln1 (ubiquilin 1)
- Marchf7 (membrane associated ring-CH-type finger 7)
- Sprtn (SprT-like N-terminal domain)
- Mapk15 (mitogen-activated protein kinase 15)
- Axin1 (axin 1)
- Birc5 (baculoviral IAP repeat-containing 5)
- Birc3 (baculoviral IAP repeat-containing 3)
- Cblb (Cbl proto-oncogene b)
- Dcun1d2 (defective in cullin neddylation 1 domain containing 2)
- Hspa5 (heat shock protein family A (Hsp70) member 5)
- Derl1 (Der1-like domain family, member 1)
- Hamp (hepcidin antimicrobial peptide)
- Birc2 (baculoviral IAP repeat-containing 2)
- Angpt1 (angiopoietin 1)
- Ddx3x (DEAD box helicase 3, X-linked)
- Nod2 (nucleotide-binding oligomerization domain containing 2)
- Ubb (ubiquitin B)
- Ticam1 (TIR domain containing adaptor molecule 1)
- Lrrk2 (leucine-rich repeat kinase 2)
- Kctd10 (potassium channel tetramerisation domain containing 10)
- Amer1 (APC membrane recruitment 1)
- Gsk3a (glycogen synthase kinase 3 alpha)
- Mycbp2 (MYC binding protein 2, E3 ubiquitin protein ligase)
- Fzr1 (fizzy and cell division cycle 20 related 1)
- Rnf40 (ring finger protein 40)
- Hamp2 (hepcidin antimicrobial peptide 2)
- Tollip (toll interacting protein)
- Cry1 (cryptochrome circadian regulator 1)
- Dnajb2 (DnaJ heat shock protein family (Hsp40) member B2)
- Dcun1d3 (defective in cullin neddylation 1 domain containing 3)
- Dnaja3 (DnaJ heat shock protein family (Hsp40) member A3)
- Fanci (Fanconi anemia, complementation group I)
- Wbp1l (WW domain binding protein 1 like)
- Fbxo4 (F-box protein 4)
- Rassf1 (Ras association (RalGDS/AF-6) domain family member 1)
- Tsg101 (tumor susceptibility gene 101)
- Hdac4 (histone deacetylase 4)
- Tank (TRAF family member-associated Nf-kappa B activator)
- Cav1 (caveolin 1, caveolae protein)
- Tspyl5 (testis-specific protein, Y-encoded-like 5)
- Pias4 (protein inhibitor of activated STAT 4)
- Mapk9 (mitogen-activated protein kinase 9)
- Ube2v2 (ubiquitin-conjugating enzyme E2 variant 2)
- Prickle1 (prickle planar cell polarity protein 1)
- Dcun1d4 (defective in cullin neddylation 1 domain containing 4)
- Ndfip2 (Nedd4 family interacting protein 2)
- Fbxo33 (F-box protein 33)
- Ripk2 (receptor (TNFRSF)-interacting serine-threonine kinase 2)
- Ahrr (aryl-hydrocarbon receptor repressor)
- Ndfip1 (Nedd4 family interacting protein 1)
- Cul3 (cullin 3)
- Tnip1 (TNFAIP3 interacting protein 1)
- Sphk1 (sphingosine kinase 1)
- Peli1 (pellino 1)
- Pdcd6 (programmed cell death 6)
- Rwdd3 (RWD domain containing 3)
- Arrdc3 (arrestin domain containing 3)
- Sae1 (SUMO1 activating enzyme subunit 1)
- Stub1 (STIP1 homology and U-Box containing protein 1)
- Trib3 (tribbles pseudokinase 3)
- Egr1 (early growth response 1)
- Pef1 (penta-EF hand domain containing 1)
- Dcun1d1 (defective in cullin neddylation 1 domain containing 1)
- Arrb1 (arrestin, beta 1)
- Mastl (microtubule associated serine/threonine kinase-like)
- Vcp (valosin containing protein)
- Pias3 (protein inhibitor of activated STAT 3)
- Cdk5rap3 (CDK5 regulatory subunit associated protein 3)
- Tm9sf5 (transmembrane 9 superfamily member 5)
- Arnt (aryl hydrocarbon receptor nuclear translocator)
- Fam107a (family with sequence similarity 107, member A)
- Psmd10 (proteasome (prosome, macropain) 26S subunit, non-ATPase, 10)
- Ptpn22 (protein tyrosine phosphatase, non-receptor type 22 (lymphoid))
- Npm1 (nucleophosmin 1)
- Prkn (parkin RBR E3 ubiquitin protein ligase)
- Birc7 (baculoviral IAP repeat-containing 7)
- Cdc20 (cell division cycle 20)
- Rbx1 (ring-box 1)
- Ube3a (ubiquitin protein ligase E3A)
- Klhl40 (kelch-like 40)
- Ube2d1 (ubiquitin-conjugating enzyme E2D 1)
- Ube2v1 (ubiquitin-conjugating enzyme E2 variant 1)
- Chfr (checkpoint with forkhead and ring finger domains)
- Nop53 (NOP53 ribosome biogenesis factor)
- Rassf5 (Ras association (RalGDS/AF-6) domain family member 5)
- Phf23 (PHD finger protein 23)
- Huwe1 (HECT, UBA and WWE domain containing 1)
- Skp2 (S-phase kinase-associated protein 2)
- Gnl3 (guanine nucleotide binding protein nucleolar 3)
- Rnf111 (ring finger protein 111)
- Xiap (X-linked inhibitor of apoptosis)
- Laptm5 (lysosomal-associated protein transmembrane 5)
- Kdm1a (lysine (K)-specific demethylase 1A)
- Wfs1 (wolframin ER transmembrane glycoprotein)
- Dcun1d5 (defective in cullin neddylation 1 domain containing 5)
- Uba2 (ubiquitin-like modifier activating enzyme 2)
- Hspbp1 (HSPA (heat shock 70kDa) binding protein, cytoplasmic cochaperone 1)
- Cdkn2a (cyclin dependent kinase inhibitor 2A)
- Arrdc4 (arrestin domain containing 4)
- Cdc14b (CDC14 cell division cycle 14B)
- Rchy1 (ring finger and CHY zinc finger domain containing 1)
- Rps2 (ribosomal protein S2)
- Fbxw7 (F-box and WD-40 domain protein 7)
- Fam170a (family with sequence similarity 170, member A)
- Pias1 (protein inhibitor of activated STAT 1)
- Nmi (N-myc (and STAT) interactor)
- Pttg1ip (pituitary tumor-transforming 1 interacting protein)
- Ngf (nerve growth factor)
- Cd300ld3 (CD300 molecule like family member D3)
- Nsmce3 (NSE3 homolog, SMC5-SMC6 complex component)
- Commd1 (COMM domain containing 1)
- Bcl10 (B cell leukemia/lymphoma 10)
- Rasd2 (RASD family, member 2)
- Paxip1 (PAX interacting (with transcription-activation domain) protein 1)
- Spsb4 (splA/ryanodine receptor domain and SOCS box containing 4)
- Zc3h12a (zinc finger CCCH type containing 12A)
- Septin4 (septin 4)
- Mapk8 (mitogen-activated protein kinase 8)
- Nscme3l (NSE3 homolog, SMC5-SMC6 complex component like)
- Mul1 (mitochondrial ubiquitin ligase activator of NFKB 1)
- Tbc1d7 (TBC1 domain family, member 7)
- Nhlrc1 (NHL repeat containing 1)
- Hdac3 (histone deacetylase 3)
- Inava (innate immunity activator)

Exact source: GO:1901875
